# DESERPIDINE

Organism: Homo sapiens
Source: Probes & Drugs

Targets (15):
- MEN1 (menin 1): biochemical pActivity 5.1
- OPRK1 (opioid receptor kappa 1): biochemical pActivity 4.86
- PTGS1 (prostaglandin-endoperoxide synthase 1): biochemical pActivity 4.46
- KMT2A (lysine methyltransferase 2A): biochemical pActivity 5.1
- GHSR (growth hormone secretagogue receptor): biochemical pActivity 4.61
- KCNH2 (potassium voltage-gated channel subfamily H member 2): biochemical pActivity 5.61
- SLC18A2 (solute carrier family 18 member A2): inhibitor; drug target
- OPRM1 (opioid receptor mu 1): biochemical pActivity 5.08
- ADRA2C (adrenoceptor alpha 2C): biochemical pActivity 4.92
- MC4R (melanocortin 4 receptor): biochemical pActivity 5.07
- CCKAR (cholecystokinin A receptor): biochemical pActivity 4.46
- ACE (angiotensin I converting enzyme): inhibitor
- PTGS2 (prostaglandin-endoperoxide synthase 2): biochemical pActivity 4.7
- ADORA3 (adenosine A3 receptor): biochemical pActivity 4.8
- RORC (RAR related orphan receptor C): biochemical pActivity 5.15
